# TSSK3 (testis specific serine kinase 3)

Organism: Homo sapiens
Source: KEA3, STRING.bind library
Content: physical partners from STRING

Interacting proteins (18):
CAB39, CAB39L, CAMKK1, CAMKK2, OXSR1, PRKAB1, PRKAB2, PRKAG1, PRKAG2, PRKAG3, SLC2A10, SLC2A12, SLC2A13, SLC2A6, SLC2A8, STK39, STRADA, STRADB
